# immune response in nasopharyngeal-associated lymphoid tissue

Organism: Rattus norvegicus
Source: Gene Ontology annotations
Aspect: biological process
Evidence codes: IBA biological aspect of ancestor; ISO sequence orthology

An immune response taking place in the nasopharyngeal-associated lymphoid tissue (NALT). NALT includes the tonsils and adenoids.

Genes annotated directly (3):
- Bpifa5 (BPI fold containing family A, member 5): involved in, IBA
- Ttll1 (TTL family tubulin polyglutamylase complex subunit L1): acts upstream of or within, ISO
- Bpifa1 (BPI fold containing family A, member 1): involved in, IBA; ISO

Identifier: GO:0002395
Synonyms: immune response in NALT
Parent terms: is a immune response in gut-associated lymphoid tissue
